Organism: Mus musculus
Source: miEAA, miRTarBase mature

microRNAs (26):
- mmu-miR-466a-3p
- mmu-miR-466l-5p
- mmu-miR-511-3p
- mmu-miR-184-3p
- mmu-miR-466o-3p
- mmu-miR-466c-3p
- mmu-miR-466d-5p
- mmu-miR-466e-5p
- mmu-miR-466a-5p
- mmu-miR-466p-5p
- mmu-miR-467g
- mmu-miR-1198-5p
- mmu-miR-466i-5p
- mmu-miR-5125
- mmu-miR-466e-3p
- mmu-miR-466b-3p
- mmu-miR-466k
- mmu-miR-1b-5p
- mmu-miR-466n-5p
- mmu-miR-883a-5p
- mmu-miR-466p-3p
- mmu-miR-466m-3p
- mmu-miR-1187
- mmu-miR-1943-5p
- mmu-miR-297b-3p
- mmu-miR-466d-3p

microRNA set: Htt
